GO term: glycine-gated chloride ion channel activity
Species: Rattus norvegicus
Database: Gene Ontology annotations
Description: Enables the transmembrane transfer of a chloride ion by a channel that opens when glycine has been bound by the channel complex or one of its constituent parts.
Identifier: GO:0022852
Parent terms: is a chloride channel activity; is a transmitter-gated monoatomic ion channel activity; is a ligand-gated monoatomic anion channel activity
Aspect: molecular function
Evidence codes: ISO sequence orthology; ISS sequence or structural similarity

Genes annotated directly (2):
- Glra2 (glycine receptor, alpha 2): enables, ISO
- Glra3 (glycine receptor, alpha 3): enables, ISS; ISO
